# integrin alphaD-beta2 complex

Organism: Bos taurus
Source: Gene Ontology annotations
Aspect: cellular component
Evidence codes: IEA electronic annotation

An integrin complex that comprises one alphaD subunit and one beta2 subunit.

Genes annotated directly (1):
- ITGAD (integrin subunit alpha D): part of, IEA

Identifier: GO:0034690
Synonyms: alphaD-beta2 integrin complex
Parent terms: is a integrin complex
